ABCA2 (Homo sapiens): relations recorded in curated interaction databases

ABCA2 interacts with ABCA6 (BioGRID) [PMID 33961781]; ABCB9 (BioGRID) [PMID 33961781]; ABCD4 (BioGRID) [PMID 33961781]; ADCY3 (BioGRID) [PMID 33961781]; AGR2 (BioGRID) [PMID 30575818]; ATP2A3 (BioGRID) [PMID 33961781]; ATP5F1A (BioGRID) [PMID 33961781]; ATP5F1B (BioGRID) [PMID 33961781]; ATP5F1C (BioGRID) [PMID 33961781]; ATP5PB (BioGRID) [PMID 33961781]; BRICD5 (BioGRID) [PMID 33961781]; BTNL3 (BioGRID) [PMID 33961781]; C1orf54 (BioGRID) [PMID 33961781]; C3orf52 (BioGRID) [PMID 33961781]; CACNA1A (IntAct/BioGRID) [PMID 21078624]; CANX (BioGRID) [PMID 33961781]; CDK5RAP2 (IntAct/BioGRID/HPRD) [PMID 12421765]; CLEC2D (BioGRID) [PMID 33961781]; CLEC4E (BioGRID) [PMID 33961781]; CLGN (BioGRID) [PMID 33961781]; CLTC (IntAct/BioGRID) [PMID 26496610]; CRISP1 (BioGRID) [PMID 33961781]; DIPK1A (BioGRID) [PMID 33961781]; DNAJC18 (BioGRID) [PMID 33961781]; DRD2 (IntAct/BioGRID) [PMID 28298427].
ABCA2 interacts with DYRK1A (IntAct) [PMID 35914814]; EDEM2 (BioGRID) [PMID 33961781]; ENTREP3 (BioGRID) [PMID 33961781]; ETNK1 (BioGRID) [PMID 33961781]; FBXO2 (BioGRID) [PMID 33961781]; FBXO45 (BioGRID) [PMID 33961781]; FBXO6 (BioGRID) [PMID 32409323, 33961781]; FGFR3 (BioGRID) [PMID 33961781]; GPATCH8 (IntAct/BioGRID) [PMID 26496610]; GPR182 (BioGRID) [PMID 33961781]; GPR45 (BioGRID) [PMID 33961781]; GUCY1B1 (BioGRID) [PMID 33961781]; HFE (BioGRID) [PMID 33961781]; HLA-B (BioGRID) [PMID 33961781]; HLA-C (BioGRID) [PMID 33961781]; HLA-DMB (BioGRID) [PMID 33961781]; HLA-DQA1 (BioGRID) [PMID 33961781]; HLA-DRA (BioGRID) [PMID 33961781]; HLA-DRB1 (BioGRID) [PMID 33961781]; HTR3A (IntAct/BioGRID) [PMID 28514442, 33961781]; HTR6 (IntAct/BioGRID) [PMID 28298427]; ITM2C (BioGRID) [PMID 33961781]; ITPRIPL1 (BioGRID) [PMID 33961781]; KCNE3 (BioGRID) [PMID 33961781]; KIF14 (BioGRID) [PMID 31586073].
ABCA2 interacts with KLRD1 (BioGRID) [PMID 33961781]; LAMB3 (IntAct/BioGRID) [PMID 26496610]; LCN6 (BioGRID) [PMID 33961781]; LCOR (IntAct) [PMID 35914814]; LGALS1 (BioGRID) [PMID 33961781]; LGALS9 (BioGRID) [PMID 33961781]; LLCFC1 (BioGRID) [PMID 33961781]; LMAN2L (IntAct/BioGRID) [PMID 28514442, 33961781]; MARCHF4 (BioGRID) [PMID 33961781]; MRAP2 (BioGRID) [PMID 33961781]; MYC (IntAct/BioGRID) [PMID 26496610]; MYCBP2 (BioGRID) [PMID 33961781]; NEK4 (IntAct/BioGRID) [PMID 25798074]; NT5C3A (BioGRID) [PMID 33961781]; NXF1 (BioGRID) [PMID 22658674]; OCIAD1 (BioGRID) [PMID 33961781]; OR10H1 (BioGRID) [PMID 33961781]; OR4N2 (BioGRID) [PMID 33961781]; P2RY8 (BioGRID) [PMID 33961781]; PCDH1 (IntAct/BioGRID) [PMID 26496610]; PCDHB3 (BioGRID) [PMID 33961781]; PDZD8 (BioGRID) [PMID 33961781]; PEX11B (BioGRID) [PMID 33961781]; PIGH (BioGRID) [PMID 33961781]; PIGM (BioGRID) [PMID 33961781].
ABCA2 interacts with PMS2 (IntAct/BioGRID) [PMID 26496610]; PON2 (IntAct/BioGRID) [PMID 26186194, 28514442, 33961781]; PTCH1 (IntAct/BioGRID) [PMID 26186194, 28514442, 33961781]; RAB32 (IntAct/BioGRID) [PMID 26496610]; RECQL4 (BioGRID) [PMID 29229926]; RNASEH2B (IntAct/BioGRID) [PMID 26496610]; RSPH1 (IntAct) [PMID 35914814]; RUNX1 (IntAct) [PMID 35914814]; SARAF (BioGRID) [PMID 33961781]; SDF2L1 (BioGRID) [PMID 33961781]; SDHAF2 (IntAct/BioGRID) [PMID 26496610]; SFTPC (BioGRID) [PMID 33961781]; SLC12A4 (BioGRID) [PMID 33961781]; SLC22A9 (BioGRID) [PMID 33961781]; SNX14 (BioGRID) [PMID 33961781]; ST7L (BioGRID) [PMID 33961781]; TGFA (BioGRID) [PMID 33961781]; TGOLN2 (BioGRID) [PMID 35696571]; TMEM248 (IntAct/BioGRID) [PMID 26496610]; TMEM9B (BioGRID) [PMID 33961781]; TOP3B (BioGRID) [PMID 35748872]; TSPAN15 (BioGRID) [PMID 33961781]; TTYH1 (BioGRID) [PMID 33961781]; UPK2 (BioGRID) [PMID 33961781]; VAMP5 (BioGRID) [PMID 33961781].
ABCA2 interacts with XIRP1 (BioGRID) [PMID 33961781]; YWHAH (IntAct/BioGRID) [PMID 26496610]; ZDHHC12 (BioGRID) [PMID 33961781]; ZNRF2 (BioGRID) [PMID 33961781]; ZNRF4 (IntAct/BioGRID) [PMID 28514442, 33961781].